Set: cellular response to epidermal growth factor stimulus
Species: Homo sapiens
Database: Harmonizome dataset GO Biological Process Annotations
Description: Any process that results in a change in state or activity of a cell (in terms of movement, secretion, enzyme production, gene expression, etc.) as a result of an epidermal growth factor stimulus. (Gene Ontology, GO_0071364)
Link: http://amigo.geneontology.org/amigo/term/GO:0071364
Set type: biological process
Association: gene-biological process associations from curated gene annotations
Measurement: association by literature curation

Genes (22):
PLCG1, IQGAP1, SOX9, EGFR, CRIPTO, STAT5B, MED1, CAD, PAX2, MCM7, COL1A1, AKT1, VIL1, BAG4, GAREM1, ZPR1, BECN1, INPP5K, SNAI2, PDPK1, EEF1A1, DAB2IP
